GO term: piRNA-mediated gene silencing by mRNA destabilization
Species: Mus musculus
Database: Gene Ontology annotations
Description: A cytoplasmic post-transcriptional gene silencing pathway in which piRNAs direct the cleavage of target mRNAs. The target mRNA, often transcribed from a transposable element, is destabilized by the activity of a PIWI class endonuclease within the piRNA-induced silencing complex. This may also be accompanied by mRNA deadenylation and decapping.
Identifier: GO:0140991
Parent terms: is a regulatory ncRNA-mediated post-transcriptional gene silencing; is a mRNA destabilization
Aspect: biological process
Evidence codes: IDA direct assay; IEA electronic annotation; IMP mutant phenotype; IPI physical interaction

Genes annotated directly (5):
- Cnot7 (CCR4-NOT transcription complex, subunit 7): involved in, IPI with Piwil1 (part of spermatogenesis) PMID:24787618
- Gtsf1 (gametocyte specific factor 1): involved in, IMP PMID:29437694
- Piwil1 (piwi-like RNA-mediated gene silencing 1): involved in, IDA (part of spermatogenesis) PMID:24787618; IMP PMID:25582079; IEA
- Piwil2 (piwi-like RNA-mediated gene silencing 2): involved in, IMP PMID:29437694; IEA
- Piwil4 (piwi-like RNA-mediated gene silencing 4): involved in, IMP PMID:29437694; IEA
